Compound: WAY-332037
Species: Homo sapiens
Database: Probes & Drugs

Targets (5):
- ALDH1A1 (aldehyde dehydrogenase 1 family member A1): biochemical pActivity 4.4
- LMNA (lamin A/C): biochemical pActivity 4.8
- MAPT (microtubule associated protein tau): biochemical pActivity 4.45
- PTPN11 (protein tyrosine phosphatase non-receptor type 11): biochemical pActivity 5.1
- TGR: biochemical pActivity 4.9
